Phenotype: efferent filamental artery
Species: Danio rerio
Database: ZFIN single-gene phenotypes, by affected structure or process
Description: Artery that exits the gill filament.
Identifier: ZFA:0005018
Synonyms: EFA
Parent terms: is a anatomical entity; is a artery; part of efferent branchial artery; part of filamental artery
Aspect: zebrafish anatomy

Genes whose perturbation gives this phenotype (1):
- eng (endoglin): (decreased length) eng<ump11/ump11>; hu5333Tg; la116Tg (AB) ZDB-PUB-230602-39
